Transcription factor: ZNF320 (zinc finger protein 320)
Species: Homo sapiens
Database: ChEA3 tissue library, all tissues
Content: genes co-expressed with the factor in samples of this tissue

Co-expressed genes (300):
TRIM72, ZBTB8A, ZNF716, PCDHB1, ZBTB8B, MTHFD2P1, GBP1P1, RP11-307A17.2, ZNF26, HNRNPA1P54, CNR2, ZNF70, SLC35E3, TCF23, PGBD4, ZNF891, CDKL5, OPA3, SHOX, MARVELD2, BCAS4, CHST5, C2orf92, MOGAT3, CACNA1A,
C4orf36, ZNF793, CDKL1, WDPCP, RPS6KA5, MPV17L, CA5A, PCNX2, ZNF445, IHO1, SPATA4, ALG14, ZNF713, KLHL33, AP4S1, BTBD7P1, TSLIG1, SAG, RP1-34L19.1, ZNF506, MYO3B, HERC2P5, RSKR, AFMID, TMEM192,
CATSPERG, USHBP1, ZBTB25, RP5-994D16.11, TRIM73, FAM221A, ZNF66, HERC2P8, C5AR2, NUGGC, CFAP97D1, ZNF431, ZNF556, ZNF688, CTD-2521M24.4, RP11-111M22.2, NEK8, HMGN1P14, GTF2IRD2, DHODH, ZNF283, RP5-1000K24.2, CHST12, C15orf40, PDGFA,
ZNF8, GRAMD4P3, XPNPEP3, DCUN1D3, SUZ12P1, PEX26, STMND1, ATP1A4, CRX, LRRC37A, USP8, ZNF570, RNASEH2B, HINFP, AC000367.1, TMEM68, TTC39C, TMEM266, PDE11A, GABPB2, ABCC9, ZNF397, EFCAB11, HYPK, PKD1L2,
HCAR1, OLA1P2, RP11-153M7.3, PPARA, TSLIG3C, ZNF554, MDS2, KB-1980E6.2, RP11-229P13.2, XKR9, KCNG4, SHISA9, SPINK9, TMEM105, GPALPP1, MMACHC, CRPPA, SLC9A4, RP11-93O17.2, MIXL1, SLC52A1, ZNF347, SLC36A2, MCF2L2, ZNF587,
RPLP0P2, COX20P1, DOCK8-AS1, AC073065.3, AP1M1, P2RX5-TAX1BP3, ZNF726, SLC25A16, GTF2IP7, KCNMB1, TFAP4, U2AF1L4, GEMIN6, PCDHA4, HELB, WTIP, MARVELD3, AC019109.1, TSPAN10, ASB3, METTL2B, AP006285.1, AP006285.2, MORN3, ZNF527,
ZNF674, ZNF483, SCLY, INO80C, METTL21A, OPRD1, ZC3H8, C2orf81, CCDC122, CTC-281F24.3, SPATA17, TMEM213, CACNA1D, RPAIN, SLC25A45, SLC27A5, AC156455.2, PPP5D1P, FAM124A, MPLKIP, CYSLTR1, NEK5, METTL16, VENTXP4, RP11-503N18.5,
STRC, OLA1P3, TBC1D8B, RP11-266I3.1, NPFFR1, RP11-286N22.8, SLC25A48, PPM1N, RP11-473P24.2, PDZD7, TAF8, ADAMTSL3, LY6G5C, GSTO2, LINC02210, MGAT4C, ZNF843, KPNA5, TLCD2, FRMPD1, LRRC57, HSP90AB7P, HAP1, UBXN2A, TRIM41,
CNKSR3, CCDC127, YWHAQP5, RPS2P45, KIAA1210, ZNF814, PAAF1, NOG, ZNF665, AC074019.2, ACBD7, TMEM212, RNFT2, ADGRD2, GDPGP1, PDE6A, KIN, FBXO48, PCDHB13, SFI1, GNRHR2, LPIN3, FTO, CATSPERB, SCUBE1,
NIFKP4, ZNF557, SPACA6, ZNF774, GPLD1, GPR85, RP11-15G8.1, CYP27C1, CTD-2331H12.8, OPHN1, KIR3DX1, AL354828.2, RHD, C10orf67, ZNF382, ERCC4, RP11-43P5.1, NOL9, RP11-10O17.1, RP1-59B16.1, ATXN3, RGS9, CYP3A43, ZNF785, RP11-617J18.1,
LRMDA, MDM4, MRPS33, RP11-153I24.5, AC110926.4, ZBTB20, ZNF264, CCNB3P1, RP11-113I24.1, RP11-339B9.1, OR7D2, ABC7-42418200C9.1, ANKS4B, NDUFV3, ACOT11, YIPF4, CEP112, ZNF626, ZNF100, RILPL1, ZNF829, NEDD4, NAALADL2, MS4A10, GLB1L3,
NMNAT1, SEC14L6, SULT1A1, UBTFL9, GK5, RPP14, SCAND2P, LIPH, ZNF850, RP11-648O15.1, CRYBB2P1, RP11-44M6.3, LRTOMT, RSPH3, RSRC1, ZNG1E, SPC25, TCEANC2, IDO2, CEP41, RAD51D, DMAC2L, RP11-551L14.4, ZNF273, EFR3B
